Set: Rhinovirus B48 2C (P2-C)
Species: Homo sapiens
Database: Enrichr library Virus-Host PPI P-HIPSTer 2020
Set type: human proteins that interact, or are predicted to interact, with a virus or viral protein
Resource: http://phipster.org/

Genes (21):
TERF2, VCP, ATM, YWHAE, YWHAQ, SRC, GRB2, YWHAB, STAT1, BRCA1, PSMC3, PSMC1, YWHAG, TERF1, TAP2, TK1, PSMC4, YWHAH, ATP5F1A, YWHAZ, STAT3
